Gene set: 21345678
Species: Homo sapiens
Database: Enrichr library Enrichr Users Contributed Lists 2020
Set type: gene lists contributed by users
Resource: https://maayanlab.cloud/Enrichr

Genes (291):
AACS, ABCB1, ABCB4, ACOT9, ACP5, ACSL4, ADAM9, ADAMDEC1, ADGRG2, ADORA3, ADRA2A, AEBP1, AGA, AKR1B1, AKR1B10, AKR1B15, AKR1C1, AKR1C2, AKR1C3, AKR1C4, ALDOA, ANXA13, ANXA4, ANXA5, APOBEC3B,
APOBEC3D, APOBEC3F, APOBEC3G, APOBEC3H, AQP1, ARMCX2, ARPC1B, ARSJ, ASPN, ATP10D, BACE2, BAMBI, BCAT1, BICC1, BUB1B, C7, CAP2, CCL2, CCL21, CCNA2, CCNB1, CCT6A, CD151, CD24, CD52,
CD59, CDH11, CDK1, CDKN3, CENPU, CH25H, CHST4, CKLF, CLDN10, CLDN7, CLEC5A, CLGN, CLIP4, COL10A1, COL15A1, COL1A1, COL1A2, COL3A1, COL5A1, COL5A2, COL6A3, COMMD8, CPD, CRYAB, CTR9,
CTSC, CXCL10, CXCL5, CXCL6, CXCL9, CYP1B1, DEFB1, DHRS7B, DNAJC6, DPAGT1, DSG2, DTL, DTNA, ECT2, EFEMP1, ENDOD1, ENTPD1, EOGT, EPCAM, ERMP1, ESRP1, EVI2A, F13A1, FABP4, FAIM,
FAM169A, FAM171A1, FAP, FAS, FBLN5, FBN1, FGF13, FGF21, FKBP1B, FMO1, FZD6, GEM, GINS1, GJA1, GMFB, GMNN, GPNMB, GPX2, GPX3, GPX7, GSTP1, HEXB, HGF, HMMR, HS3ST2,
HSPA2, HSPA4L, HTR2B, IFIT2, IGFBP7, IL18, INHBE, ITGA2, ITGA6, ITGAV, ITGB3BP, ITGBL1, KCNS3, KDELR3, KIF4A, KIF4B, KRT8, LAMB1, LBH, LDHB, LEPROTL1, LGALS3, LGALS3BP, LGALS4, LPGAT1,
LPL, LRRC1, LTBP2, LUM, LXN, LYZ, MAD2L1, MAP2, MAPK13, MARCKS, MCM2, ME1, METTL18, MLLT11, MORC4, MOSPD1, MOXD1, MPV17, MSH2, MTCL1, MTHFD2, MYO6, NAT8, NCAPG, NCF2,
NDC80, NEB, NEK2, NINJ2, NME1, NUSAP1, ORMDL2, OSBPL3, OSMR, PALMD, PBK, PCDH17, PCNA, PDGFD, PDP1, PF4, PF4V1, PIR, PLA2G7, PLTP, PLVAP, PLXDC2, PLXNC1, PNMA1, PPBP,
PPIC, PRC1, PRKAA2, PROCR, PROM1, PRR15L, PSMD1, PSMD14, RAB25, RAB3B, RAB8B, RACGAP1, RAD51AP1, RCN2, RECQL, RFC4, RGS4, RNASE1, RNASE2, RNASE3, RNASE6, ROBO1, RPL39L, RRM2, S100A11,
S100A6, SACS, SCRN1, SEL1L3, SERPINE2, SERPINH1, SLC12A2, SLC26A2, SLC38A1, SLC38A6, SLC67A1, SLC9D1, SLCO2A1, SLFN12, SLFN12L, SLIT2, SLPI, SMAGP, SNX7, SORT1, SOX9, SPA17, SPATA20, SPDL1, SPINK1,
SPINT1, SPINT2, SPP1, SPTSSA, SQSTM1, STEAP1, STEAP1B, STK39, SUCO, SYPL1, TGFBI, THBS2, THY1, TM4SF4, TM4SF5, TNFRSF11B, TNFRSF21, TOP2A, TPM1, TPX2, TREM2, TSPAN8, TSPO, TTK, TUBA1A,
TUBA1B, TUBA1C, TUBA4A, TUBB2A, TUBB3, TUBB4B, TUBG1, TXN, TYMS, UBXN8, UXS1, VAMP5, VLDLR, VTCN1, WLS, ZMAT3
